Kinase: AURKC (aurora kinase C)
Organism: Homo sapiens
Source: KEA3, prePPI library
Content: binding partners predicted by PrePPI

Interacting proteins (384):
ABL1, ABL2, AKT1, AKT2, ALK, AMHR2, ANAPC10, ANKK1, ANKRD24, ANKRD34A, ANKRD37, ANKS4B, ANLN, ANXA11, APC, ARHGEF11, ARL3, ASB10, ASB12, ASB16, ASB18, ASPG, AURKA, AURKB, AURKC,
BCORL1, BIN3, BIRC5, BMX, BRAF, BRCA1, BRCA2, BRSK1, BRSK2, BTRC, BUB1B, C12orf43, CABLES1, CABLES2, CAMK1, CAMK1G, CAMK2A, CAMK2B, CAMK2D, CAMKK1, CAMKK2, CAMKV, CCNA1, CCNA2, CCNB1,
CCNB2, CCNB3, CCND1, CCND2, CCND3, CCNE1, CCNF, CCNG1, CCNG2, CCNK, CCNO, CCNP, CCNT1, CCNY, CCP110, CDC14A, CDC37, CDC42BPG, CDC6, CDK1, CDK11A, CDK11B, CDK14, CDK18, CDK2,
CDK20, CDK3, CDK4, CDK5, CDK5R1, CDK5R2, CDK6, CDK7, CDK8, CDK9, CDKL2, CECR2, CELF3, CENPA, CENPV, CETN2, CFL1, CHEK1, CHEK2, CHUK, CILK1, CIT, CKS1B, CLK1, CLK2,
CLK4, CNTD1, CNTROB, CSNK1A1, CSNK1D, CSNK1E, CSNK2A1, CSNK2A2, CSNK2A3, CTR9, CUL3, DAPK2, DAPK3, DARS1, DAXX, DCAF4L2, DCLK3, DDR2, DHX38, DIAPH2, DNAI2, DNAJB1, DYRK1A, DYRK1B, DYRK4,
DZANK1, EGFR, ELAVL1, EP300, EPHA1, ERBB3, ERBB4, ERN2, ESPN, ESPNL, FGFR2, FKBP5, FMN2, FYN, FZR1, GNAI2, GNAO1, GNAT2, GRK1, GRK2, GRK4, GRK5, GRK7, GSK3A, GSK3B,
H3C1, HDAC1, HIPK2, HIPK4, HOXB1, HSP90AA1, HSP90AB1, HSPA4, IGF1R, IKBKB, IKBKE, ILK, INCENP, ING4, ING5, INSR, IPO5, IRAK1, ITK, JAK1, JAK2, JAK3, KALRN, KIF11, KIF23,
KIT, KLHL21, KLHL9, LATS1, LATS2, LCK, LIMK1, LIMK2, LLGL2, LNX1, LRRK2, MAD1L1, MAD2L1, MAK, MAP2K1, MAP2K2, MAP2K3, MAP2K7, MAP3K10, MAP3K11, MAP3K14, MAP3K15, MAP3K19, MAP3K2, MAP3K3,
MAP3K4, MAP3K5, MAP3K8, MAP4K1, MAP4K2, MAP4K3, MAPK1, MAPK11, MAPK12, MAPK14, MAPK3, MAPK4, MAPK7, MAPK8, MAPK8IP1, MAPK8IP3, MAPKAPK2, MAPKAPK5, MAPRE1, MAPRE3, MARK2, MARK3, MARK4, MAST1, MAST3,
MAST4, MATK, MELK, MOK, MOS, MTOR, MYH1, MYH10, MYH4, MYH8, MYH9, MYLK2, MYLK3, MYO3B, NAP1L1, NCAPH, NDC80, NEDD1, NEDD4, NEDD4L, NEK10, NEK11, NEK2, NEK3, NEK4,
NEK6, NEK9, NLE1, NLK, NOTCH1, NOTCH4, NOX5, NTRK1, NUSAP1, NYAP1, OXSR1, PAK1, PAK2, PAK3, PAK4, PAN2, PDGFRB, PDPK1, PDPK2P, PHKG1, PHKG2, PIK3R4, PIM1, PKN1, PKN3,
PLK1, PLK2, PLK3, PLK5, PLS3, PNCK, PPFIA4, PPP1CA, PPP1CB, PPP1CC, PPP1R16A, PPP1R27, PRKAA1, PRKAA2, PRKACA, PRKACB, PRKACG, PRKAR1B, PRKAR2A, PRKAR2B, PRKCA, PRKCB, PRKCD, PRKCE, PRKCG,
PRKCH, PRKCI, PRKCQ, PRKCZ, PRKD1, PRKD2, PRKG1, PSKH1, PSKH2, PTK6, RAB11FIP3, RAB11FIP4, RACGAP1, RALA, RALB, RAP1A, RAPGEF3, RASA1, RBBP4, RET, RIPK1, RIPK2, RIPK3, ROCK1, ROCK2,
ROPN1B, RPS6KA1, RPS6KA2, RPS6KA3, RPS6KA4, RPS6KA6, RPS6KB1, RPS6KB2, RPS6KL1, SEPTIN3, SEPTIN4, SEPTIN6, SEPTIN7, SGK2, SGK3, SIK2, SPAST, SPEG, SRC, SRMS, SRPK1, SRPK2, SRPK3, STAT1, STK11,
STK24, STK25, STK3, STK31, STK32A, STK32C, STK38, STK4, STKLD1, STRADA, STX2, SUV39H1, TACC2, TAOK1, TEX14, TGFBR1, TLK1, TLK2, TNK2, TRIB3, TRIM28, TSSK1B, TSSK2, TSSK3, TSSK4,
TTBK1, TUBB8, ULK2, USH1G, USP19, VPS4A, VRK1, WDR46, WNK2
